Organism: Homo sapiens
Source: miEAA, miRTarBase mature

microRNAs (2):
hsa-miR-1-3p hsa-miR-124-3p

microRNA set: LCA5L
